Organism: Mus musculus
Source: miEAA, miRBase Seed family mature

microRNAs (1):
- mmu-miR-138-5p

microRNA set: GCUGGUG
